Organism: Homo sapiens
Source: miEAA, NPInter mature

microRNAs (72):
hsa-miR-1-3p, hsa-miR-106a-3p, hsa-miR-106b-3p, hsa-miR-1178-3p, hsa-miR-1184, hsa-miR-127-3p, hsa-miR-1305, hsa-miR-142-3p, hsa-miR-147a, hsa-miR-151a-3p, hsa-miR-16-2-3p, hsa-miR-17-3p, hsa-miR-181a-3p, hsa-miR-181b-5p, hsa-miR-181c-3p, hsa-miR-181d-5p, hsa-miR-1910-5p, hsa-miR-192-3p, hsa-miR-205-3p, hsa-miR-206, hsa-miR-20a-3p, hsa-miR-20b-3p, hsa-miR-223-3p, hsa-miR-2276-3p, hsa-miR-2909,
hsa-miR-302a-3p, hsa-miR-302b-3p, hsa-miR-302c-3p, hsa-miR-302d-3p, hsa-miR-302e, hsa-miR-3146, hsa-miR-3157-5p, hsa-miR-3163, hsa-miR-3192-5p, hsa-miR-320a-3p, hsa-miR-320b, hsa-miR-320c, hsa-miR-320d, hsa-miR-338-3p, hsa-miR-33a-3p, hsa-miR-372-3p, hsa-miR-373-3p, hsa-miR-4262, hsa-miR-4277, hsa-miR-4288, hsa-miR-4326, hsa-miR-4327, hsa-miR-490-3p, hsa-miR-519d-3p, hsa-miR-520a-3p,
hsa-miR-520b-3p, hsa-miR-520c-3p, hsa-miR-520d-3p, hsa-miR-520e-3p, hsa-miR-526b-3p, hsa-miR-542-3p, hsa-miR-545-3p, hsa-miR-548g-3p, hsa-miR-556-3p, hsa-miR-5590-3p, hsa-miR-581, hsa-miR-586, hsa-miR-587, hsa-miR-613, hsa-miR-621, hsa-miR-628-3p, hsa-miR-632, hsa-miR-648, hsa-miR-767-3p, hsa-miR-769-3p, hsa-miR-892a, hsa-miR-93-3p

microRNA set: FGD4
